# peroxisome (GO:0005777)

Organism: Caenorhabditis elegans
Source: WormEnrichr library GO Cellular Component 2018
Set type: genes annotated to a Gene Ontology cellular component

Genes (33):
acox-1.2, B0395.3, dhs-28, vps-34, fard-1, C15B12.1, gstk-2, F32D8.13, ctl-3, ech-9, acox-1.3, ndx-8, acox-3, acox-1.4, hacl-1, fis-2, ech-8, acox-1.6, daf-22, ges-1, ctl-1, acox-1.1, T20B3.1, ctl-2, agxt-1,
ndx-9, fis-1, acox-1.5, C15B12.8, dyn-1, F54B3.1, F41E7.6, gstk-1
